# microtubule associated complex

Organism: Xenopus laevis
Source: Gene Ontology annotations
Aspect: cellular component
Evidence codes: IEA electronic annotation

Any multimeric complex connected to a microtubule.

Genes annotated directly: part of, IEA (5):
- pafah1b1.L (platelet activating factor acetylhydrolase 1b regulatory subunit 1 L homeolog)
- dynll1.L (dynein light chain LC8-type 1 L homeolog)
- pafah1b1.S (platelet activating factor acetylhydrolase 1b regulatory subunit 1 S homeolog)
- dynll2.L (dynein light chain LC8-type 2 L homeolog)
- dynll1.S (dynein light chain LC8-type 1 S homeolog)

Further genes annotated to more specific terms (65):
- aurkb.L (aurora kinase B L homeolog)
- aurkb.S (aurora kinase B S homeolog)
- birc5.L (baculoviral IAP repeat containing 5 L homeolog)
- birc5l.L (baculoviral IAP repeat-containing 5 like L homeolog)
- birc5l.S (baculoviral IAP repeat-containing 5 like S homeolog)
- borcs5.L (BLOC-1 related complex subunit 5 L homeolog)
- cdca8.L (cell division cycle associated 8 L homeolog)
- cdca9.S (cell division cycle associated 9 S homeolog)
- dctn2.L (dynactin subunit 2 L homeolog)
- dctn2.S (dynactin subunit 2 S homeolog)
- dctn3.L (dynactin subunit 3 L homeolog)
- dctn3.S (dynactin subunit 3 S homeolog)
- dctn4.L (dynactin subunit 4 L homeolog)
- dctn4.S (dynactin subunit 4 S homeolog)
- dctn6.L (dynactin subunit 6 L homeolog)
- dnaaf19.L (dynein axonemal assembly factor 19 L homeolog)
- dnah1.L (dynein axonemal heavy chain 1 L homeolog)
- dnah11.L (dynein axonemal heavy chain 11 L homeolog)
- dnah12.L (dynein, axonemal, heavy chain 12 L homeolog)
- dnah14.L (dynein axonemal heavy chain 14 L homeolog)
- dnah3.S (dynein axonemal heavy chain 3 S homeolog)
- dnah5.L (dynein axonemal heavy chain 5 L homeolog)
- dnah6.S (dynein, axonemal, heavy chain 6 S homeolog)
- dnah9.S (dynein, axonemal, heavy chain 9 S homeolog)
- dnal4.L (dynein axonemal light chain 4 L homeolog)
- dnal4.S (dynein axonemal light chain 4 S homeolog)
- drc1.L (dynein regulatory complex subunit 1 L homeolog)
- drc2.S (dynein regulatory complex subunit 2 S homeolog)
- dync1h1.L (dynein cytoplasmic 1 heavy chain 1 L homeolog)
- dync1i2.L (dynein, cytoplasmic 1, intermediate chain 2 L homeolog)
- dync1i2.S (dynein, cytoplasmic 1, intermediate chain 2 S homeolog)
- dync1li1.L (dynein cytoplasmic 1 light intermediate chain 1 L homeolog)
- dync1li1.S (dynein cytoplasmic 1 light intermediate chain 1 S homeolog)
- dync1li2.L (dynein cytoplasmic 1 light intermediate chain 2 L homeolog)
- dync1li2.S (dynein cytoplasmic 1 light intermediate chain 2 S homeolog)
- dync2i1.L (dynein 2 intermediate chain 1 L homeolog)
- dync2i1.S (dynein 2 intermediate chain 1 S homeolog)
- dync2li1.S (dynein, cytoplasmic 2, light intermediate chain 1 S homeolog)
- dynlrb1.L (dynein light chain roadblock-type 1 L homeolog)
- dynlrb1.S (dynein light chain roadblock-type 1 S homeolog)
- dynlrb2.S (dynein light chain roadblock-type 2 S homeolog)
- haus2.L (HAUS augmin like complex subunit 2 L homeolog)
- haus3l.L (HAUS augmin like complex subunit 3 like L homeolog)
- haus4.L (HAUS augmin like complex subunit 4 L homeolog)
- haus5.L (HAUS augmin like complex subunit 5 L homeolog)
- haus6.L (HAUS augmin like complex subunit 6 L homeolog)
- haus6.S (HAUS augmin like complex subunit 6 S homeolog)
- haus8.L (HAUS augmin like complex subunit 8 L homeolog)
- incenp.L (inner centromere protein L homeolog)
- incenp.S (inner centromere protein S homeolog)
- katnb1.L (katanin regulatory subunit B1 L homeolog)
- katnb1.S (katanin regulatory subunit B1 S homeolog)
- kif3a.L (kinesin family member 3A L homeolog)
- kif3a.S (kinesin family member 3A S homeolog)
- kif3b.L (kinesin family member 3B L homeolog)
- kif3b.S (kinesin family member 3B S homeolog)
- kif3c.L (kinesin family member 3C L homeolog)
- kif3c.S (kinesin family member 3C S homeolog)
- kifap3.L (kinesin-associated protein 3 L homeolog)
- kifap3.S (kinesin-associated protein 3 S homeolog)
- klc1.L (kinesin light chain 1 L homeolog)
- klc1.S (kinesin light chain 1 S homeolog)
- klc4.L (kinesin light chain 4 L homeolog)
- klc4.S (kinesin light chain 4 S homeolog)
- tpr.S (translocated promoter region, nuclear basket protein S homeolog)

Identifier: GO:0005875
Parent terms: is a protein-containing complex; part of microtubule cytoskeleton
Child terms with annotated genes: dynactin complex (7); kinesin complex (13); katanin complex (2); dynein complex (30); chromosome passenger complex (9); HAUS complex (7)
